# selenocysteine incorporation

Organism: Escherichia coli K-12
Source: Gene Ontology annotations
Aspect: biological process
Evidence codes: IBA biological aspect of ancestor; IEA electronic annotation; IMP mutant phenotype

The incorporation of selenocysteine into a peptide; uses a special tRNA that recognizes the UGA codon as selenocysteine, rather than as a termination codon. Selenocysteine is synthesized from serine before its incorporation; it is not a posttranslational modification of peptidyl-cysteine.

Genes annotated directly (2):
- selA (selenocysteine synthase): involved in, IEA
- selB (selenocysteyl-tRNA-specific translation elongation factor): involved in, IMP PMID:2524495; IEA; IBA

Identifier: GO:0001514
Parent terms: is a translational readthrough
